TOM-TIM22-mediated mitochondrial inner membrane protein insertion
Saccharomyces cerevisiae S288C, Gene Ontology annotations

The import of multipass-membrane proteins from the cytosol and their insertion into the mitochondrial inner membrane, supported by tiny-tim chaperones.

Identifier: GO:7770061
Parent terms: is a protein insertion into mitochondrial inner membrane
Aspect: biological process
Evidence codes: IPI physical interaction

Genes annotated directly (2):
- TIM10 (protein transporter TIM10): involved in, IPI with GGC1 PMID:30445040
- TIM9 (protein transporter TIM9): involved in, IPI with GGC1 PMID:30445040
